Organism: Rattus norvegicus
Source: miEAA, miRBase Pubmed precursor

microRNAs (6):
- rno-mir-290
- rno-mir-291a
- rno-mir-292
- rno-mir-297
- rno-mir-299a
- rno-mir-34b

microRNA set: 12919684
